ZNF117 (zinc finger protein 117)
Homo sapiens, ChEA3 tissue library, endocrine glands

Content: genes co-expressed with the factor in samples of this tissue

Co-expressed genes (300):
ADGRL3, NRK, PEG3, FBN2, NR5A1, HMGCR, DPP10, LDLR, GNRHR, TGFBR3, FOXO4, TCAF1, LYVE1, DHCR24, MSMO1, PAPSS2, PTPRH, SOAT1, ERV3-1, BTBD3, IDH1, SULT2A1, GRAMD1B, MOB4, ROBO1,
SLC16A9, CD83, RDX, GALC, FREM2, ZDBF2, HMGCS1, SLC8A1, PRKAR2B, ZNF189, ASB4, IDI1, HS2ST1, PHF10, RFX6, HSD17B11, SLC26A1, MAP3K15, ITGA8, SLC23A2, MBL2, ABCA5, BBS2, VCAM1, CYP51A1,
ALDH3A2, ATRNL1, MC2R, FBXO10, NRCAM, SH3BP5, ALPK3, FDX1, SLC1A2, DUSP16, TMEM47, FREM1, RP11-446H18.1, ASTN1, JAKMIP2, TMEM26, SEMA6A, EXTL2, SLC46A3, BRCC3P1, IGF2, ZNF711, AOC3, PLAGL1, PLB1,
KLHL13, RNFT1P2, SQLE, GSTA4, CYP11A1, CYB5B, GK, RP11-815D16.1, ACACA, DLC1, GPRC6A, PGRMC1, SLC26A2, NAALAD2, ZNF616, ENPP3, KCNT1, PPP1R9A, HSPD1, SCAP, FBXL7, PPM1E, CPEB4, EHD3, MCFD2,
F8, ZDHHC17, CILK1, SYAP1, CIMIP2B, RHOBTB3, RFTN2, ANKRD46, PDK1, ERN1, STMN4, ALAS1, SC5D, SERPINA5, GNS, ZNF83, NPR3, MSH6, CDKN1C, CHSY1, AC007395.4, CTD-2311M21.2, TMEM63C, AKAP7, TNXA,
LRRN3, EPB41L1, MICU3, MCF2, GATA6, HPGD, CYP21A1P, CEP85L, CYP17A1, ZFHX4, NLK, PLD1, C2CD2, DDX3Y, KDM5D, MTATP6P16, WHRN, ADAMTS19, PDE8A, SYP, IMPA1P1, GRIA2, DHCR7, PPP2R1A, MGARP,
FAM222A, BSN, TMEM97, CD46, FRMD5, RNF144A, OXR1, PEG10, HEPH, ZNF275, VAT1L, KIF1A, PIRT, MAN1A1, SPARC, IGSF11, DAAM2, CYP21A2, HSPE1P20, ARL10, AS3MT, P3H2, CIDEB, TMEM41A, PTGFRN,
MTND1P14, RWDD4, ZNF160, PAK5, MRAS, RPRD1A, UROC1, PLCL2, RP11-57K17.1, SH3PXD2B, FGF9, IMMT, TESK1, DMPK, TRUB1, ZFAND5, FDXR, MBNL3, GASK1B, PLAAT5, NPTX2, HSPE1-MOB4, CH507-42P11.8, ZEB2, ZNF449,
TAB3P1, MAGEL2, LYZL2, SCARB1, PON2, ITGA1, TRIB2, RP11-231E6.3, SLC47A1, SERPINA12, STAR, SLC35D1, PDCD6IPP1, RAB30, COL15A1, NPTX1, RBBP7, CHRNA7, NDRG4, ACSM3, SCML2P2, SLC2A12, SLC6A5, DCP2, GML,
TBX3, QPRT, PRKACA, SIMC1, LGR4, PLBD2, DNAJC6, TNXB, CCDC69, PCSK6, CPN2, ST3GAL6, ALDH1A2, PLTP, REPS2, TRIM24, TMEM86A, TBC1D4, PTP4A1, CTD-2104P17.1, HMX1, NIPSNAP3A, IGDCC4, XYLT1, HOXA5,
TSPAN12, ST3GAL4, INSR, ARL15, ALKAL2, ARHGAP28, FN3K, INSM2, ADRA2B, ASB13, PAH, ZNF415, CYP11B1, APH1B, RMDN2, TSHZ2, BCHE, GNAI1, GRK5, AC009336.19, MTRNR2L11, FCRLA, TNRC6A, GAREM1, PWWP2AP1,
PGM5, HSPA9, DNM3, ACSS1, FDFT1, TMEM200A, MINPP1, FGG, AC020550.7, PEX3, LPA, CEACAM1, FLRT2, MYBPC3, SMIM10L2B, SEC14L1, IGFBP2, GSTA1, DHX32, MTND4P12, MTFR1L, GGA2, RP11-537H15.4, CLCN3, SLC9A7P1
